# regulation of vesicle fusion (GO:0031338)

Organism: Danio rerio
Source: FishEnrichr library GO Biological Process GeneRIF Predicted zscore
Set type: genes predicted for the term from their co-expression with genes already linked to it

Genes (48):
- sox5 (SRY-box transcription factor 5)
- ldb2a (LIM domain binding 2a)
- gna12a (G protein subunit alpha 12a)
- tbx2b (T-box transcription factor 2b)
- sparc (secreted protein, acidic, cysteine-rich (osteonectin))
- quob (quattro b)
- cdon (cell adhesion associated, oncogene regulated)
- and2 (actinodin2)
- mmp2 (matrix metallopeptidase 2)
- fgf10a (fibroblast growth factor 10a)
- fgfrl1b (fibroblast growth factor receptor like 1b)
- vsx2 (visual system homeobox 2)
- tgfb1a (transforming growth factor, beta 1a)
- gli2a (GLI family zinc finger 2a)
- pcsk5a (proprotein convertase subtilisin/kexin type 5a)
- jag1b (jagged canonical Notch ligand 1b)
- pmelb (premelanosome protein b)
- vap (vascular associated protein)
- aqp3a (aquaporin 3a)
- slc6a9 (solute carrier family 6 member 9)
- creb3l2 (cAMP responsive element binding protein 3 like 2)
- itga8 (integrin subunit alpha 8)
- and1 (actinodin1)
- mmp14a (matrix metallopeptidase 14a (membrane-inserted))
- mmp11a (matrix metallopeptidase 11a)
- stra6 (signaling receptor and transporter of retinol STRA6)
- prdm5 (PR domain containing 5)
- fgfr2 (fibroblast growth factor receptor 2)
- lrp2a (low density lipoprotein receptor-related protein 2a)
- fscn2b (fascin actin-bundling protein 2, retinal b)
- hmcn2 (hemicentin 2)
- epas1b (endothelial PAS domain protein 1b)
- wnt2 (wingless-type MMTV integration site family member 2)
- hmx1 (H6 family homeobox 1)
- col1a1a (collagen, type I, alpha 1a)
- klf6a (KLF transcription factor 6a)
- il6st (interleukin 6 cytokine family signal transduce)
- tgfb3 (transforming growth factor, beta 3)
- mmp14b (matrix metallopeptidase 14b (membrane-inserted))
- kank3 (KN motif and ankyrin repeat domains 3)
- otol1a (otolin 1a)
- twist3 (twist3)
- lmx1ba (LIM homeobox transcription factor 1, beta a)
- crabp2a (cellular retinoic acid binding protein 2, a)
- col1a1b (collagen, type I, alpha 1b)
- kremen1 (kringle containing transmembrane protein 1)
- pdgfrb (platelet-derived growth factor receptor, beta polypeptide)
- fbln1 (fibulin 1)
